# MILTEFOSINE

Organism: Homo sapiens
Source: DGIdb

Targets (6):
- AKT1 (AKT serine/threonine kinase 1): inhibitor; GuideToPharmacology
- CSF2 (colony stimulating factor 2): NCI
- PIK3CA (phosphatidylinositol-4,5-bisphosphate 3-kinase catalytic subunit alpha): NCI
- ABCB1 (ATP binding cassette subfamily B member 1): NCI
- PLA2G1B (phospholipase A2 group IB): TTD
- TNF (tumor necrosis factor): NCI
